Compound: OXYQUINOLINE
Species: Homo sapiens
Database: DGIdb

Targets (5):
- AR (androgen receptor): DTC
- BAZ2B (bromodomain adjacent to zinc finger domain 2B): DTC
- NFE2L2 (NFE2 like bZIP transcription factor 2): DTC
- RORC (RAR related orphan receptor C): DTC
- SMAD3 (SMAD family member 3): DTC
